Schizophrenia (part 1 of 2)
Homo sapiens, Harmonizome dataset DISEASES Text-mining Gene-Disease Association Evidence Scores 2025

A major psychotic disorder characterized by abnormalities in the perception or expression of reality. It affects the cognitive and psychomotor functions. Common clinical signs and symptoms include delusions, hallucinations, disorganized thinking, and retreat from reality.. A severe emotional disorder of psychotic depth characteristically marked by a retreat from reality with delusion formation, HALLUCINATIONS, emotional disharmony, and regressive behavior. (Experimental Factor Ontology, EFO_0000692)

Set type: disease
Association: gene-disease associations from automated text-mining of biomedical literature
Measurement: association by text-mining

Genes (4367):
DISC1, DRD2, PVALB, BDNF, HTR2A, COMT, GAD1, HTR1A, DTNBP1, GRIN2B, GRIN2A, SLC6A3, ZNF804A, NRXN1, RELN, NRG1, GRM2, SLC6A4, DLG4, HTR2C, GRM3, OXT, DRD3, CACNA1C, GRIA1,
GRM5, DRD4, MAOA, SHANK3, DRD1, DAOA, TRIM32, LRTOMT, IL6, FMR1, DAO, SLC17A7, TH, RGS4, MAOB, ERBB4, MECP2, APP, GRIN1, NRXN2, IL1B, NTRK2, CYP2D6, CREB1, GRIA2,
FOS, SLC18A2, CNTNAP2, SHANK2, GRIN2C, SLC6A1, PDE10A, OXTR, TNF, INS, CALB1, PPP1R1B, APOE, CNR1, PRL, TAAR1, NLGN4X, NLGN1, NDEL1, NLGN2, SYN1, SLC1A2, SLC32A1, SST, ZDHHC8,
GAD2, CRH, NGF, AKT1, NPY, GRIN2D, SRR, RBFOX3, PRODH, NLGN3, CAMK2A, SNAP25, GRM7, ANK3, GRM1, HOMER1, FOXP2, GSK3B, HTR2B, POMC, SNCA, SLC12A5, HTR1B, CALB2, CSMD1,
DLG2, KALRN, HTR3A, SYN2, SLC17A6, NR3C1, S100B, GFAP, GPHN, CYFIP1, NTS, CRP, NPAS3, GRIK2, SHANK1, MAPT, SLC1A3, AADAT, DBH, PDE4B, TBR1, SLC1A1, CYP1A2, CALM3, GRIN3A,
IL10, ANKK1, GABRB2, C4A, SLC6A2, ARRB2, CHD8, DRD5, TSPO, SIGMAR1, ALB, OPRM1, SYN3, HRH3, GAPDH, CALML4, CALML6, CALML5, FXR2, CALML3, GRM4, NR4A2, SYP, CACNB2, FKBP5,
HCRT, IFNG, ACTB, ARC, GRIA4, MBP, LRRTM1, FXR1, ACHE, GRIK1, NRGN, MAF, MTOR, GRIA3, GRIK5, AIF1, PRKACB, GDNF, PRKACA, CHRFAM7A, BACE1, NRG3, PRKACG, DPYSL2, HTR7,
LEP, NOS1AP, CRHR1, NDE1, GRIK3, MTHFR, NRXN3, LHX6, GRIK4, SLC12A2, PPP3CC, GABRA2, DLG3, PAX6, ADORA2A, FGA, OLIG2, DCX, GRM8, PDE4A, CACNG2, PGC, PPIG, TPH2, PICK1,
CDK5, DLGAP1, CHRM1, CHRNA5, CA4, OSTF1, AUTS2, CYP3A4, ARRB1, RBFOX1, GABRB3, PSEN1, NPAS4, BCL11B, IL2, SYT1, NEUROG2, CNTN4, TPH1, CTNNB1, DDC, SCN2A, BCHE, GRIN3B, EGR1,
NES, HTR1D, DNMT1, CHAT, IL4, NTF3, FOXG1, HTT, PXDN, FAAH, PDYN, HTR6, PXDNL, CXCL8, GABRA1, MPP2, KCNA3, VIPR2, HRH1, EGF, VRK2, TAC1, ASTN2, SYNGAP1, SETD1A,
IL1A, NLGN4Y, MAP2, CPZ, CHRNA4, TENM4, TDO2, C9orf72, TSNARE1, DGCR8, DLGAP2, MAPK3, CPLX1, PIK3CD, PIK3CG, KCTD13, UBE3A, PIK3CB, PPP1R9B, RIC8B, SV2A, TGFB1, AVPR1A, ADRA2A, PIK3CA,
KMO, CHRM4, POU3F1, DLG1, GNAQ, SDF4, EMX1, IDO1, ADNP, NTNG2, ACE, GABRA5, SCN1A, PLCB1, HDAC9, NCS1, KCNC1, GRID1, LRP8, CD4, VIP, RTN4, TARDBP, SLC6A5, DGCR2,
WBP1L, CCK, PCDH11X, IGF1, CYP2C19, DLGAP3, TCF4, TMTC1, SATB2, TBL1X, GPR88, H3C12, GSK3A, GABBR2, TLR4, POU3F2, SLC39A8, ESR1, H3-3B, FYN, JUN, H3-5, CCL2, MYT1L, H3-4,
CASP3, H3C13, CDC42, CNNM2, NRCAM, NEFL, SOX2, TRANK1, NTNG1, SOD1, CHRNA2, RHOA, ASCL1, PLXNA2, FGF2, MAP6, MAD1L1, TRPV1, TBX1, SRC, CHRNA3, GAP43, PLP1, LRRTM2, SEMA3A,
GRID2, NOS1, OLIG1, HTR5A, NIPA1, SHH, IL17A, HTR3B, PTPN5, ADCYAP1, AS3MT, NTF4, IDO2, CNP, DLX2, CACNA1B, GHRL, TSNAX, GABRB1, DLX1, DNAH8, PTGS2, CACNA1D, STXBP1, TUBGCP5,
KCNH2, CPLX2, ITIH3, FEZ1, ALDH7A1, CTCF, MFGE8, TAAR6, GABRG2, CX3CR1, CFL1, EGFR, PRKN, TREM2, CLDN5, NOTCH4, KCNN3, KCNQ2, FABP7, GPX3, TP53, CAMK2B, PPARG, GABRA4, NTRK1,
SLC18A1, NFKB1, SLITRK1, TAAR5, NIPA2, NCAN, CHRNB4, OTX2, GPX7, NEUROD1, ADRB2, ARVCF, CLOCK, GPX6, DLX5, GPR55, GPX5, GPX2, VAMP2, GPX8, CFL2, EGR3, CACNA1I, CDH17, CTNNA2,
NCAM1, TAOK2, RHO, GLUL, BCL2, C4B, CHRM2, CTNND2, QKI, PDE4D, NEGR1, DNMT3A, LIMK1, NRG2, CRHBP, CACNA1A, NT5C2, NTSR1, MEF2C, MAG, BIN1, SLC1A6, MOBP, STX1A, VGF,
CAMK2G, GSR, MOG, CHRNB2, CBLN1, FEZF2, IL18, HDAC1, CDH8, BAIAP2, CAMK4, CUX1, RTN4R, PSEN2, ADRA1D, MGLL, NGFR, GABRG3, PTEN, GPR52, SEPTIN5, GRM6, IGFBP2, VLDLR, FOXP1,
EOMES, SNX19, KCNA1, PIP4K2A, UPF3B, HDAC2, PER2, ESR2, SLC18A3, SOX10, TLR3, DGKH, SNAP91, HTR1E, SULT4A1, MDGA1, RIMS1, NCDN, GLT8D1, CUX2, CLU, ARHGEF9, MMP9, GNAO1, SIRT1,
LSAMP, HINT1, BCAN, TNIK, FUS, DICER1, SLC17A8, NDUFV2, KYAT1, ADRA1A, TMEM97, MAP1B, GPRIN2, KCNJ6, ITPR1, CYP2C9, GCG, CD8A, L1CAM, YWHAH, MYC, SORCS3, LRRK2, SCN8A, PIK3C3,
ERVW-1, DGCR6, OTUD7A, CADM2, FOSB, NEUROD6, OPCML, FGF13, SNAPIN, STAT3, TAAR2, CACNA1G, KYNU, GNB1L, AVPR1B, YWHAE, SYNE1, GABRD, AVP, DDO, PITX3, ABCB1, IGF2, CX3CL1, NTN1,
TCF20, HIVEP2, DNMT3B, GPM6A, SAG, CACNA1H, PI4KA, DOC2A, CHL1, LRRC4B, LHB, ANK2, TACR3, IFNA1, FGF8, LRRTM4, POLI, CRMP1, PCDH10, NDST3, PMCH, CYREN, CHRM5, PER3, FTO,
ARHGAP32, CDH9, CDKL5, DGCR6L, VSNL1, PARK7, SLC6A9, ADRA2C, LGI1, TPM3, ADIPOQ, PTCHD1, CYCS, SLC6A11, RABIF, LYNX1, ARHGAP11B, CNTN6, IMMP2L, NEUROD2, MCHR1, EGR2, PINK1, MC4R, NTRK3,
SORT1, SORL1, APOD, GPT, BLOC1S6, REST, TJP1, PCDHA8, KCNB1, RIC3, KCNA2, CACNG8, NR4A1, IL13, KIAA0319, GABRA3, IL1RAPL1, GPR139, CREBBP, HLA-B, ALDH1L1, CRHR2, NPAS1, TSC2, LGALS4,
CNTN2, KCNQ3, RBM8A, SLIT3, FZD3, CKB, BRD1, ZNF365, LRFN5, YWHAZ, LRRC4C, MTMR10, CKMT1B, CCL11, PTPRZ1, CKM, LMX1A, LRRC7, PTPRD, PENK, POU5F1, RASA1, NPAS2, WASF1, HOMER2,
TCF7L2, CKMT2, TAAR8, SYT11, NFASC, AHI1, SNAP29, PAFAH1B1, DPP6, ULK4, GPR35, PPARGC1A, CDH13, NEK4, CHRM3, SLIT1, CSMD2, ZDHHC5, EFNB3, ST8SIA2, EP300, EHMT1, ROBO2, DCDC2, INO80E,
ITPR3, RGS2, RGS7, GSX2, SLC6A13, NKX2-1, CNTNAP5, PCDH19, CNTF, RORB, POTEF, SLC30A3, PPARA, KLF4, DSCAM, EGR4, ADH1B, ROBO1, CRY1, ERBB3, SRGAP3, BORCS7, SEZ6L2, TET1, FN1,
GABRG1, RAB3A, TLR2, DROSHA, CNTNAP1, DAGLA, ATP2A2, GSTM1, PCM1, OPHN1, EARS2, CYFIP2, HLA-DQB1, HAPLN4, PCDHA7, NPTX2, PTPRS, MACROD2, RBM12, ANKS1B, EMX2, CNTNAP4, LINGO1, ZDHHC17, GAL,
KCND2, GRN, EFNB2, SYT2, RGS6, HP, GRIP1, LOX, NRN1, HSPA4, PIR, AHR, HLA-DRB1, ABCA7, ITGAM, MINDY2, KCNC2, ST8SIA4, SYNGR1, MRPL40, GCLM, SRGAP2, CTNNA3, PRNP, TAAR9,
FGF17, VAMP1, CMYA5, ATP2B2, TMEM119, PDE1B, PNOC, DYRK1A, PRSS16, NAPEPLD, DBN1, GABRA6, MAGI2, PCDHA2, OCLN, GRK2, CXCL10, SORCS2, NPS, CACNB3, PDLIM5, QPRT, CDH2, AGRP, KANSL1,
SLC6A12, GPR6, TBP, ADCYAP1R1, ADAR, CNTN5, CCL3, CBLN2, PICALM, C3, DLX6, CHRNB3, CCL5, RGS12, NEUROG1, EPHA1, KCNMA1, INSR, RAPGEF4, IGSF9B, TRH, MTR, ADAM10, RAPGEF6, TUBB3,
AGT, ADGRB3, CNR2, CACNA2D1, DPP10, KARS1, RGS10, PCDHA6, FGF4, IL5, ZSCAN31, SLC1A7, PLA2G4A, OPRD1, CD200, FGF20, EFNB1, H2BC21, EHMT2, ASMT, ZDHHC2, SERPINA3, EN2, ICAM1, UNC13A,
SDCCAG8, DPYSL3, ENO2, ANK1, PGBD1, UFD1, DNM1, RPS6KB1, AKT3, TNFRSF1A, SLC39A12, SRPX2, SOX1, SLC12A6, CACNA1E, PCDHA1, RERE, ITIH4, CCL4, CCKAR, SELENBP1, PCDHA10, EPRS1, ADCY8, CYP3A5,
ASTN1, CARTPT, MAPK1, FZD9, SLITRK5, FGF10, FGF9, IL3, HNMT, OGN, KCNJ3, SEMA3F, FURIN, TOMM40, SPTBN4, HMOX1, NFE2L2, CHRNA6, CYP2B6, KIF17, FXYD6, DIXDC1, YWHAQ, ATP2B4, PTK2B,
P2RY12, CSF2, MYH14, CHRNA7, KCNS3, NXPH1, SRY, NANOG, GATAD2A, IMPA2, ELAVL2, IFNB1, HSD11B2, SLITRK3, FGF3, SOX5, KATNAL2, TOP3B, SEMA5A, PRKCA, FGF22, PON1, CADM1, CELF4, GPR85,
HLA-A, AFF1, FGF18, KCNJ10, ADNP2, KCNQ5, SLITRK2, FGF5, HOMER3, ADGRL3, ATP1A3, UNC13B, SLC1A4, POM121L2, EIF4E, SUCLG2, ADORA1, GNA12, NKAPL, GABBR1, GADD45B, CCDC88A, GJA1, HRH2, FGF7,
PYY, EFNA5, BAX, ADARB2, ABCA13, GNB3, ZDHHC15, SERPINA6, LRFN2, CDH10, CHI3L1, CBLN4, H2AC20, NEFH, FGF16, SLCO6A1, FXYD6-FXYD2, SERPINB4, HDAC4, H2AC18, GBX2, FGF6, NR3C2, ACAN, LMX1B,
NEFM, C1QA, TTR, CAV1, KCNJ9, MEGF10, MARCKS, TXN, VCP, CHGB, SPARCL1, DVL1, TACR1, CYP2A6, MPP3, CD68, ZNF74, NTSR2, HRH4, PCDHA3, MBD5, PLEK, RIT2, PCDHA5, PCDHAC1,
CAV2, AKAP5, HDC, IL1RN, TRIM8, LRRTM3, CADPS2, ADCY2, HTR3C, PCDHA12, MDFIC, SNRPN, DLK1, CACNA2D3, CRY2, REN, HAAO, NFIA, LHX2, PCDHAC2, RGS8, FAN1, NR1D1, GABRQ, REL,
SYNJ1, ASPHD1, WNT7A, TFRC, PLEK2, CNIH3, CLINT1, DNAAF4, ADCY5, MAPRE3, ACE2, CASP1, EN1, RBFOX2, RGS20, ZDHHC9, ERBB2, EEF2, HPRT1, ATP4A, STMN2, ZNF536, KLF13, HNF4A, HSP90AA1,
MEIS2, RGS11, HSP90AB1, HTR3E, UGT1A4, PIWIL1, KDM5C, SEMA6D, ELAVL4, ATP12A, H4C6, RSRC1, PDE5A, DPYD, HES5, RAPGEF3, PHGDH, RORA, ADAMTSL3, CALN1, NOS3, CLDN11, WNK3, PCNT, ISL1,
THY1, P4HB, NPSR1, IFITM3, NR2E1, GNAL, PCDHA13, HDAC3, ALDH2, GIT1, PCDHA4, EPHB2, GPR50, EPHA4, TTC12, PCDHA11, PREP, FGF14, CACNG3, RYR2, HMGCR, PIWIL4, KDM1A, LAMP5, SOX6,
AGAP1, ADK, APOA1, CHD7, PDE9A, IL1R1, PDPN, ITIH1, HIF1A, SBNO1, NF1, NTM, APBA2, PIK3C2A, SMARCA2, ADRB1, RGS16, PRKG1, HTR3D, MEF2A, CACNG5, EPO, C1QL2, DIO3, DTNB,
NGEF, YWHAG, SP4, SLC2A1, ARID1B, CSF1R, LHX5, PLXNA4, GNL3, VCAM1, FGFR1, HAP1, KCNN2, RGS17, AANAT, CXCR4, DRAXIN, WNT1, GRIP2, LPAR1, APOB, AXIN1, ATXN1, GPR3, PDE2A,
BANF1, MDGA2, TAC3, NLRP3, CLCN3, RGS19, CYBB, TYROBP, TRPM1, ATXN2, PCDH15, STX1B, NKX2-2, CACNA1F, B2M, KCNH7, PCDH9, CXCL12, PRKCG, MAPK8, NR2F1, GABRR1, KITLG, BCL11A, SNRNP70,
PDE1A, PLLP, HLA-C, AMPH, WNT3, DBX1, COMTD1, PTPRF, SETDB1, RGS21, SYT4, NPY2R, ZDHHC3, PLAT, BLOC1S5, MCPH1, NBEA, HDAC5, GLP1R, KCNN1, KAT2B, GNRH1, TRIOBP, GLO1, YY1,
SERPINB3, CTSV, SORCS1, NDN, CCR5, SLC9A9, PCP4, SCN9A, PTPRC, TYW5, GLRA2, CXCL1, DOCK4, RASD2, NPC1, CUL3, KNG1, PCDHA9, PDGFRA, ADRA1B, SIX3, LTA, KCNQ1, UPF2, RAB5A,
PLS1, AGER, SEZ6, ZNF501, BCL2L1, CACNB4, CBS, YPEL3, KYAT3, PFN1, GPRIN3, KMT2A, MYRF, PDE7A, ITSN1, CCDC68, WNT3A, ERVFRD-1, INSIG2, SIM1, SOD2, TNXB, DMD, FOXO3, SMG6,
EXOC4, PLXNA1, PCDH7, ITK, HSPA1A, GCLC, SLC29A4, SV2B, CPT2, PDE7B, PCLO, NOTCH2NLB, TRPA1, GABRR2, RGS18, KCNJ2, CANX, HSPA1B, CXXC1, ZNF436, PTN, AGO2, ZIC1, UPF3A, NR4A3,
BRINP2, TIAM1, CYP19A1, MACF1, HSPA8, ZNF763, LRFN3, ADCY1, CCND1, LRP5, ZNF629, PDXP, RAPGEF2, STON2, ZNF44, SLC25A12, NFKBIA, PCDH12, BECN1, UCHL1, FOLH1, SRSF1, LRFN4, SLC35A2, MAGEL2,
ABCG2, ASPM, NKAIN2, SMARCA4, DSCAML1, CACNG4, STMN1, GRK3, RGS13, TNFRSF1B, HSPA5, GRB2, EZH2, H4C7, GLB1, BRCA1, SLC5A7, ITPR2, PACSIN1, CAMKK2, NT5DC2, ZNF569, ETNPPL, IL33, MYD88,
CFH, ZBED4, CLTCL1, FLNA, CRYM, RGS1, HAPLN2, STAT1, RGS5, ADAM22, PDE1C, LHX8, KAT2A, CEBPD, SYT12, HNRNPC, CSNK1E, NSF, SPTAN1, HCLS1, MMP16, VIPR1, IGLON5, CNIH2, ADRA2B,
SOX9, AFF2, SYNPR, ERV3-1, CTRL, HIRIP3, C1QB, SCN1B, ADH1C, ELFN1, GPR12, RTN4RL1, XDH, CACNA1S, OPN4, CTTN, RAC1, AMY1B, MCCC1, HLA-DQA2, WWC1, KCNIP3, GDA, C1QL3, MSRA,
PTH, KIF1A, WAS, IL6R, KIRREL3, TMEM132D, RAB11A, VIM, CYP1A1, CAV3, P2RX7, CSF3, MRPL58, SLC25A1, LMAN2L, DNMT3L, STUB1, ABI1, CTXN3, MAPK14, ABCA1, SP8, AKAP9, CP, RPS6KA1,
ZDHHC13, TMEM108, CADPS, SHC1, WASL, PPP3CA, HLA-DQA1, NRG4, NALCN, IFNA2, BLOC1S1, NOS2, SH2B1, IL15, SREBF1, ADA, SPI1, OMG, CASK, CACNB1, ARHGEF7, TMBIM4, NOVA1, RPS6KA3, AR,
RIMS3, GPR17, GALC, KCND3, LHX1, TUBB2A, STK39, LEPR, GUSB, APH1B, SEPTIN11, EPHB1, NKX6-2, RCOR1, ARHGAP18, CALM2, PPP3CB, CREM, ADARB1, NPTX1, EIF2AK3, A2M, RFX1, MAP2K1, SEMA6A,
ELAVL3, GABARAP, VASP, PDXDC1, APOL2, C1QL1, NR2F2, ZDHHC21, IRX3, UBE2K, SGK1, PLPPR4, SMARCC2, SV2C, FOXO1, HMGB1, ENPP2, PRRT2, KLC1, CNKSR2, RAI1, TRIM26, GPT2, PTBP2, NXN,
CYP2E1, CD44, ST3GAL3, SLC2A4, TUBA1A, SHISA9, JAK2, FABP3, MAZ, PLA2G4C, BLOC1S2, ARHGEF6, ARHGEF28, HLA-DRA, TET3, MLC1, FGFR2, KIF5A, GABRE, ZKSCAN4, OGFOD2, SERPINE1, SCN3A, SLC2A3, H2AZ1,
DKK1, SHBG, LRPAP1, PLCG1, ZBTB20, IRX6, RAP2A, XBP1, TGM2, VPS35, SETD5, TENM2, EPHX2, CLSTN3, GPER1, ERC1, CA1, SOX11, KCNG2, APOL4, SCARB1, GOT2, KIDINS220, PSMD5, IRS1,
PTPRG, DCTN1, CPEB1, TSPAN18, UHMK1, PPIA, CCKBR, IGF1R, RYR3, FAM107B, UGT8, TUBB, ARHGEF11, SEPTIN7, PAH, RHOG, BTBD9, KCNA4, C1S, KCNB2, GSN, TFAP2A, BMP4, IL7, RELA,
SLC39A13, ROBO3, LIN28A, MPO, CLEC10A, PDE3A, ALDH4A1, APBA1, XPO5, EPB41, SCGN, NOTCH1, PSMA4, OXSR1, GNPTAB, PCDH8, HCRTR1, IL34, NAGA, SKA2, MCF2, HNRNPK, CACNA2D4, TOR1A, PRODH2,
GFRA2, IFNA17, PLA2G6, NPTN, SCN5A, PRKCB, RANBP1, CD2AP, LHFPL3, EDN1, CSPG4, BLOC1S3, GJA8, ADGRG1, FTCDNL1, TSN, CD36, SREBF2, ZDHHC7, IDE, GSG1L, NPY1R, PCDH17, CDH18, AGRN,
CPLX3, AKT2, ZDHHC14, NAAA, SCT, CHN2, SCARB2, SIN3A, IL16, BMERB1, KCTD12, HDAC6, ATP2C2, DGKZ, EFNA3, UBC, MS4A6A, TMEM106B, PTBP1, TDRD3, AVPR2, SIRT2, NCOR1, ARHGEF1, SLC12A4,
ZNF823, KCNAB1, CDH12, ACTL6B, GTF2I, IFNA13, IFNA21, SQSTM1, SYT6, POU3F3, CALM1, ADCY3, WNT5A, PRKAB2, VWF, GNA15, ERC2, ARPP21, LDLR, OTX1, APH1A, PPFIA1, PGRMC1, LINGO2, ULK1,
SNCG, CHMP2B, GATAD2B, NPTXR, PDGFRB, MT1E, DPYS, SCG2, HPCA, IFNA5, NBPF11, PCSK5, CNRIP1, RASGRF2, C1R, NR1I2, GJB6, DAGLB, TRAK2, CELSR3, SYNJ2, DHCR7, APOL1, FCGR3B, RYR1,
IFNA4, ADGRB1, C3AR1, TRAK1, CHRNA9, SPON1, LRRC37A, AKAP6, GLS, IFNA10, YWHAB, GNA13, IFNA6, NKRF, IFNA16, ABHD6, DGKI, SNTG2, UGT1A6, CCR2, DPP4, GRK6, TGFA, PPP4C, SERPINI1,
AGO1, KEAP1, IFNA7, CSF1, IFNA14, KCNIP4, CORT, IFNA8, APLP2, CDH20, CALCR, EPB41L1, PLXNA3, RGS14, CACNA2D2, PTPRU, CTSS, HCAR2, GPC6, SNAP23, CASP9, PPFIA2, AGTR1, VDAC1, OMP,
CDH7, SEMA3E, ADAM17, PGK1, NOVA2, BRSK2, ZNF385D, CALR, AKAP11, RPTOR, PAK6, LTF, CNIH4, LIF, MEIS1, KCNV1, SDHC, FOXA2, CFTR, DOCK1, FOXP3, FADS2, DEAF1, GYPC, ARF6,
NRP1, APOC1, GNAS, NQO1, TSPAN16, PEPD, GC, LRP1, CTCFL, SCN4B, PHC3, XPR1, CDH1, SNX27, CSN2, MERTK, PHOX2B, NXPH3, IL9, RPS6, CRKL, PLCB4, IL2RA, EEF2K, LEF1,
UGT1A10, NCKAP1, TUBA4A, SERPING1, SLC7A11, DIPK1A, KLK4, RICTOR, GRINA, KCNK2, CD33, NPC2, ATP10A, CYP27A1, TMEM161B, GLUD1, NCSTN, CTSB, TAF1, DBI, PPARD, PTPRN2, UNC5C, RFX4, ARHGDIA,
SRRM4, DEFB1, SERPINA1, ALDH5A1, SYNPO, ZDHHC12, KIF5C, IGF2R, CNTNAP3, SCN10A, TBX6, PDE4C, HOXB8, ATP1A2, AGFG1, CNTN1, FCGR3A, SH3GL2, ADH7, SMPD1, ARNT2, RASGRF1, LUZP2, CTSC, KCNQ4,
GPR119, CDK5R1, CYP2C8, CTNND1, LYPLA1, RPS6KA2, GLI3, SETD1B, FNBP1L, KMT2C, DOCK7, KCNK9, VAMP7, BHLHE22, PPFIA3, BBS4, ADRB3, ADD2, LRRC4, GJD2, EFNA2, KMT2E, PPP3R1, TANC2, TXNRD2,
KDR, MMP3, CLSTN2, MFSD2A, CRYBB1, TRPV2, SOX3, CD38, SP1, HYDIN, UGT2B7, MPC2, NEDD4, IKBKG, SRGAP2C, LRRC37A3, NUMBL, SCFD1, DGKB, NECAB2, UPF1, CAMK2D, CEBPB, TBK1, HLA-DRB5,
HMGN4, NDUFS1, RACK1, ASH1L, UGT1A8, TENM3, HIRA, ARHGAP1, EPHA3, JAG1, BTN3A2, ATM, FFAR2, NELFCD, SOCS3, NOTCH2NLA, FBXO45, WFS1, PITPNM2, LAP3, SRCIN1, SLIT2, EIF2AK2, ZIC4, SEZ6L,
WNT7B, BSN, DCC, RNF39, SEMA3C, CDKN2A, NRP2, FXYD1, KCNE1, GSX1, AMBRA1, NOG, KCNIP1, OPALIN, PTGS1, CDKN1A, BHLHE40, CCDC60, DNAJC5, CNIH1, CC2D1A, KMT5B, KDM5B, PLAUR, PLG,
BCL9, DDHD2, GPR18, GSTP1, CYP27B1, NETO1, PUM2, KCNK10, CCND2, EIF4G1, GRAP2, ACP6, ADGRL2, HNRNPA1, SMAD9, XPO7, PLCH2, CMIP, ACSL6, RETNLB, NSG1, KCTD8, S100A6, UCP2, TIMP1,
SCN11A, MFN2, RLN3, UGT1A1, PCNA, ATF4, CABP1, SNPH, UQCRFS1, IMPA1, DDX3Y, PI3, NCALD, GABARAPL2, NNAT, ORM2, STARD13, IQSEC3, TLR9, XKR4, KIAA0753, IL22, MMP2, ARHGAP33, TAF13,
CHIA, GFRA1, PPP1R16B, ARPC3, PHETA2, PKM, LPL, ETV1, HNRNPA2B1, FAM107A, VCAN, RHOT1, PTGDS, DUSP1, KCNJ4, CASP8, SALL1, TENM1, SP3, ATP2A1, MOV10, ASIC2, RETN, SEMA3B, KLC3,
ARG1, DCLK1, LPP, BACE2, SNX29, DHX9, GPR173, RXRA, WNK1, B3GAT2, DNTT, RHEB, PTK7, MARF1, APLP1, FABP5, DOP1B, FADS1, PLXNB1, EFNA4, SMN1, BTNL2, DPYSL5, ATXN7, AP3B2,
KCNH3, ARHGEF10, CDK5RAP2, CD40, MYO5B, UTY, MT2A, RAD21, ADAMTS2, JARID2, ACO2, MIF, SLC38A3, HBEGF, SYNDIG1, SRF, NAV1, RPS6KB2, RARB, SLC7A5, IQSEC2, PLK1, INA, UGT1A7, ZDHHC11,
MB, ORM1, TRABD2B, PPEF2, LGALS3, CELF3, ALDOA, KCNK1, ATF3, CFB, POU4F1, SLC38A2, HTR1F, TSC1, SPP1, TIMELESS, TLR7, S100A10, MMEL1, SLC38A10, MYT1, H1-0, PSENEN, KLC2, UBQLN2,
ZPR1, H1-1, GHR, SLC22A3, TUBB4A, SPAST, SCD, NEXN, SLC12A1, TSPAN7, HMBS, PARP1, SCIN, SGCZ, TMC6, ASPNAT, TPTEP2-CSNK1E, KPNA3, SLC1A5, RPL10A, STIM2, SPTBN1, BEGAIN, ATOH1, SLC3A2,
CD19, SMARCA1, SLC9A6, PGR, DES, GPR37, COX6A2, BAG1, GLRA1, OLFM1, POLR2A, TDG, TRIM28, AOC1, ATP7A, ERMN, PPRC1, BRINP3, GLS2, TSPOAP1, BHMT, INPP1, FZD1, MAP2K7, ACMSD,
KCNT1, ADGRB2, MYO5A, SYT7, OPTN, STAT5A, EBF1, PDE4DIP, GPR27, IFITM1, MPHOSPH9, NMRAL1, PTGER3, CORO1A, RAB4A, PRKCE, KCNAB2, SEMA3D, MAGOH, CSF2RB, IKBKB, S100G, PARD3, NCKAP5, TCF15,
CRK, PLA2G2A, PTPN1, KDM5D, CD47, KIF3A, MEST, DNM3, TYR, ARL6IP4, IL18R1, TRPC3, TERT, MBNL1, ID4, GATA2, LRP6, EDNRB, CBR1, RET, USF1, ATG7, DLGAP4, EEF1A1, KRT76,
MTNR1A, LOC112694756, TCF12, ALS2, ZFP57, RASD1, FMO5, MC3R, FRMPD4, ZNF184, ATP1B1, SLC16A2, ELOVL5, CDH23, GTF2IRD1, DUSP6, FUT2, PLXND1, GNB5, DIP2C, CLASRP, HNRNPU, VTN, PPP2R2B, NFIB,
OR2T33, ANXA5, HDAC11, ST6GALNAC1, DVL3, NETO2, ALDOC, NFIX, PCSK9, SLC4A4, APBB2, FUT8, TET2, NAALAD2, ARF1, SNIP1, SLC29A1, SYNGR3, VCL, GFOD1, TANGO2, CAMKV, TUBB2B, P2RY13, GNG7,
MYO16, HBS1L, ZNF507, SATB1, PPT1, SLC4A10, KCNC3, SLC9A7, ABAT, ACO1, DYNC1I2, KCNT2, GNB1, PTK2, GLI1, LHX9, SCRIB, CDH19, ATF6, KDM6A, EFNA1, KCNG1, TLR1, NDUFV1, PRKD1
